# NCOA1 (nuclear receptor coactivator 1)

Organism: Homo sapiens
Source: DoRothEA
Confidence scale: A (highest, curated) to E (lowest, predicted from motifs or co-expression)

Confidence C, positive mode of regulation (20):
MAPKAP1 BPTF LMBR1 ZMIZ1 UBR5 ARFGEF2 CHD6 TMCC1 ESYT2 HIPK1 PPP1R12A PTK2 APPBP2 ASAP1 VPS13B VPS13D TRIM33 TERF2 MAN1A2 STK3
